decreased size of the trunk
Xenopus laevis, Xenbase phenotype annotations

An abnormal reduction in the size of the trunk.

Identifier: XPO:0103368
Synonyms: abnormally small trunk

Genes whose perturbation gives this phenotype (4):
- fgfr1.L (fibroblast growth factor receptor 1 L homeolog): mRNA injection PMID:12533793
- fgfr1.S (fibroblast growth factor receptor 1 S homeolog): mRNA injection PMID:12533793
- wnt8a.S (Wnt family member 8A S homeolog): morpholino injection PMID:27068107
- wnt8a.L (Wnt family member 8A L homeolog): morpholino injection PMID:27068107
